Crotalus durissus terrificus: curated Gene Ontology annotations
Source: UniProt-GOA
Evidence codes: EXP inferred from experiment; IDA direct assay; ISS sequence or structural similarity; NAS non-traceable author statement; ND no data; TAS traceable author statement

A2-type glycerophospholipase activity (molecular function, GO:0004623)
- C0HM14 (Phospholipase A2 crotoxin basic subunit CBd): enables, EXP PMID:8513799
- Crotoxin complex, aCA1/2/4-bCA1-CBb variant: enables, NAS PMID:8513799
- Crotoxin complex, aCA3-bCA2/3/4-CBb variant: enables, NAS PMID:8513799
- Crotoxin complex, aCA1/2/4-bCA2/3/4-CBb variant: enables, NAS PMID:8513799
- Crotoxin complex, aCA3-bCA1-CBb variant: enables, NAS PMID:8513799
- Crotoxin complex, aCA1/2/4-bCA2/3/4-CBc variant: enables, NAS PMID:8513799
- Crotoxin complex, aCA1/2/4-bCA1-CBc variant: enables, NAS PMID:8513799
- Crotoxin complex, aCA3-bCA1-CBc variant: enables, NAS PMID:8513799
- Crotoxin complex, aCA3-bCA2/3/4-CBc variant: enables, NAS PMID:8513799
- Crotoxin complex, aCA1/2/4-bCA1-CBa variant: enables, NAS PMID:8513799
- Crotoxin complex, aCA1/2/4-bCA2/3/4-CBa variant: enables, NAS PMID:8513799
- Crotoxin complex, aCA3-bCA1-CBa variant: enables, NAS PMID:8513799
- Crotoxin complex, aCA3-bCA2/3/4-CBa variant: enables, NAS PMID:8513799
- Crotoxin complex, aCA1/2/4-bCA1-CBd variant: enables, NAS PMID:8513799
- Crotoxin complex, aCA3-bCA2/3/4-CBd variant: enables, NAS PMID:8513799
- Crotoxin complex, aCA3-bCA1-CBd variant: enables, NAS PMID:8513799
- Crotoxin complex, aCA1/2/4-bCA2/3/4-CBd variant: enables, NAS PMID:8513799

ADP phosphatase activity (molecular function, GO:0043262)
- P0DQQ4 (Venom phosphodiesterase CdcPDE): enables, ISS

L-amino-acid oxidase activity (molecular function, GO:0001716)
- C0HJE7 (L-amino acid oxidase bordonein-L): enables, EXP PMID:26273287; enables, EXP PMID:31078582

L-phenylalaine oxidase activity (molecular function, GO:0106329)
- C0HJE7: enables, EXP PMID:31078582

hyalurononglucosaminidase activity (molecular function, GO:0004415)
- B3EWP2 (Hyaluronidase CdtHya1): enables, ISS

metalloendopeptidase inhibitor activity (molecular function, GO:0008191)
- P0DRJ6 (Bradykinin-potentiating peptide Cdc): enables, TAS PMID:25091347
- Q9DEZ9 (Venom nerve growth factor): enables, ISS

molecular_function (molecular function, GO:0003674)
- Cts-p2 (Crotasin): enables, ND

toxin activity (molecular function, GO:0090729)
- Crotoxin complex, aCA1/2/4-bCA1-CBb variant: enables, NAS PMID:8513799
- Crotoxin complex, aCA3-bCA2/3/4-CBb variant: enables, NAS PMID:8513799
- Crotoxin complex, aCA1/2/4-bCA2/3/4-CBb variant: enables, NAS PMID:8513799
- Convulxin venom toxin complex: enables, IDA PMID:9153205
- Crotoxin complex, aCA3-bCA1-CBb variant: enables, NAS PMID:8513799
- Crotoxin complex, aCA1/2/4-bCA2/3/4-CBc variant: enables, NAS PMID:8513799
- Crotoxin complex, aCA1/2/4-bCA1-CBc variant: enables, NAS PMID:8513799
- Crotoxin complex, aCA3-bCA1-CBc variant: enables, NAS PMID:8513799
- Crotoxin complex, aCA3-bCA2/3/4-CBc variant: enables, NAS PMID:8513799
- Crotoxin complex, aCA1/2/4-bCA1-CBa variant: enables, NAS PMID:8513799
- Crotoxin complex, aCA1/2/4-bCA2/3/4-CBa variant: enables, NAS PMID:8513799
- Crotoxin complex, aCA3-bCA1-CBa variant: enables, NAS PMID:8513799
- Crotoxin complex, aCA3-bCA2/3/4-CBa variant: enables, NAS PMID:8513799
- Crotoxin complex, aCA1/2/4-bCA1-CBd variant: enables, NAS PMID:8513799
- Crotoxin complex, aCA3-bCA2/3/4-CBd variant: enables, NAS PMID:8513799
- Crotoxin complex, aCA3-bCA1-CBd variant: enables, NAS PMID:8513799
- Crotoxin complex, aCA1/2/4-bCA2/3/4-CBd variant: enables, NAS PMID:8513799

cellular_component (cellular component, GO:0005575)
- Cts-p2: is active in, ND

extracellular region (cellular component, GO:0005576)
- MPII (Zinc metalloproteinase/disintegrin): located in, EXP PMID:30377432
- P08878 (Phospholipase A2 homolog crotoxin acid subunit CA): located in, NAS PMID:8513799
- P0DQQ4: located in, EXP PMID:33636276
- C0HM14: located in, NAS PMID:8513799; located in, EXP PMID:3753003; located in, EXP PMID:8033889
- C0HJE7: located in, EXP PMID:16307769; located in, EXP PMID:26273287
- P0DRJ6: located in, IDA PMID:25091347
- P24027 (Phospholipase A2 crotoxin basic chain CBa2): located in, NAS PMID:8513799
- CRO2 (Crotamine): located in, EXP PMID:1176086
- P0DUK4 (Phospholipase A2 inhibitor gamma subunit B1): located in, EXP PMID:24820993
- Q90Y12 (Bradykinin potentiating and C-type natriuretic peptides): located in, EXP PMID:16979945; located in, EXP PMID:15912471
- C0HJU4 (Phospholipase A2 inhibitor gammaCdcPLI): located in, EXP PMID:24513130
- P0DKY6 (Natriuretic peptide NP2): located in, EXP PMID:18835291
- C0HLL1 (Zinc metalloproteinase/disintegrin-like CdtV1): located in, EXP PMID:30270628
- Q9DEZ9: located in, ISS
- C0HM96 (Snake venom vascular endothelial growth factor): located in, EXP PMID:37624240
- A0A0S4FKT4 (Thrombin-like enzyme collinein-1): located in, EXP PMID:26227411
- P62022 (Phospholipase A2 crotoxin basic subunit CBc): located in, NAS PMID:8513799; located in, IDA PMID:26145564; located in, EXP PMID:8033889
- C0HJR6 (Thrombin-like enzyme collinein-2): located in, EXP PMID:26227411
- P0CG56 (Phospholipase A2 crotoxin basic subunit CBb): located in, NAS PMID:8513799
- Q90358 (Phospholipase A2 inhibitor CNF): located in, EXP PMID:1949070; located in, EXP PMID:10903514
- Crotoxin complex, aCA1/2/4-bCA1-CBb variant: located in, NAS PMID:8513799
- Crotoxin complex, aCA3-bCA2/3/4-CBb variant: located in, NAS PMID:8513799
- Crotoxin complex, aCA1/2/4-bCA2/3/4-CBb variant: located in, NAS PMID:8513799
- Crotoxin complex, aCA3-bCA1-CBb variant: located in, NAS PMID:8513799
- Crotoxin complex, aCA1/2/4-bCA2/3/4-CBc variant: located in, NAS PMID:8513799
- Crotoxin complex, aCA1/2/4-bCA1-CBc variant: located in, NAS PMID:8513799
- Crotoxin complex, aCA3-bCA1-CBc variant: located in, NAS PMID:8513799
- Crotoxin complex, aCA3-bCA2/3/4-CBc variant: located in, NAS PMID:8513799
- Crotoxin complex, aCA1/2/4-bCA1-CBa variant: located in, NAS PMID:8513799
- Crotoxin complex, aCA1/2/4-bCA2/3/4-CBa variant: located in, NAS PMID:8513799
- Crotoxin complex, aCA3-bCA1-CBa variant: located in, NAS PMID:8513799
- Crotoxin complex, aCA3-bCA2/3/4-CBa variant: located in, NAS PMID:8513799
- Crotoxin complex, aCA1/2/4-bCA1-CBd variant: located in, NAS PMID:8513799
- Crotoxin complex, aCA3-bCA2/3/4-CBd variant: located in, NAS PMID:8513799
- Crotoxin complex, aCA3-bCA1-CBd variant: located in, NAS PMID:8513799
- Crotoxin complex, aCA1/2/4-bCA2/3/4-CBd variant: located in, NAS PMID:8513799

biological_process (biological process, GO:0008150)
- Cts-p2: involved in, ND

modulation of process of another organism (biological process, GO:0035821)
- O93426 (Snaclec convulxin subunit alpha): involved in, IDA PMID:9153205
- O93427 (Snaclec convulxin subunit beta): involved in, IDA PMID:9153205
- Convulxin venom toxin complex: involved in, IDA PMID:9153205

positive regulation of platelet aggregation (biological process, GO:1901731)
- O93426: involved in, IDA PMID:9153205
- O93427: involved in, IDA PMID:9153205
- Convulxin venom toxin complex: involved in, IDA PMID:9153205

venom-mediated edema (biological process, GO:0044398)
- P62022: involved in, IDA (occurs in pes) in interaction with taxon 10090 PMID:26145564

venom-mediated inhibition of voltage-gated potassium channel activity (biological process, GO:0044562)
- P24331 (Myotoxin-1): involved in, ISS in interaction with taxon 40674 PMID:22498659
- CRO2: involved in, IDA in interaction with taxon 40674 PMID:22498659
- P24334 (Myotoxin-4): involved in, ISS in interaction with taxon 40674 PMID:22498659
- CRO1 (Crotamine CRO1): involved in, ISS in interaction with taxon 40674 PMID:22498659
- CRO3 (Crotamine CRO3): involved in, ISS in interaction with taxon 40674 PMID:22498659
- P24333 (Myotoxin-3): involved in, ISS in interaction with taxon 40674 PMID:22498659
- P24332 (Myotoxin-2): involved in, ISS in interaction with taxon 40674 PMID:22498659

venom-mediated muscle damage in another organism (biological process, GO:0044521)
- P62022: involved in, IDA in interaction with taxon 10090 PMID:26145564

venom-mediated myocyte killing in another organism (biological process, GO:0044522)
- P62022: involved in, IDA PMID:26145564

venom-mediated platelet aggregation (biological process, GO:0044478)
- P62022: involved in, IDA in interaction with taxon 10090 PMID:26145564

venom-mediated vasodilation by activation of bradykinin receptor signaling pathway (biological process, GO:0140162)
- P0DRJ6: involved in, TAS PMID:25091347

venom-mediated vasodilation via suppression of angiotensin maturation (biological process, GO:0140166)
- P0DRJ6: involved in, TAS PMID:25091347
